# ZNF302 (zinc finger protein 302)

Organism: Homo sapiens
Source: ChEA3 tissue library, lymphatic
Content: genes co-expressed with the factor in samples of this tissue

Co-expressed genes (300):
NCALD KCNJ2 PRRG3 LCMT2 GBP1P1 SLC25A48 ZNG1E SHOX USP8 RP11-113I24.1 MAFF BTBD9 SPATA4 RPS6KA6 TNFSF13B ZNF688 KCNJ15 MARCHF6 KLLN HIF3A CD47 RGS16 GREM1 FGF23 NEUROD2
UBE2N NEK8 RP11-154D6.2 HMGN1P14 HS3ST1 SENP5 RP11-694O4.1 LIN52 LYPD4 PLEKHA3 MLLT3 MYOG RP11-24B13.2 SLC60A2P1 MIXL1 AC006509.7 WIPF3 CACNA1A MYADML KCNJ3 MARVELD2 SINHCAFP3 TRIM13 GTF2H5 LIPH
CFAP251 LRTM1 APOBEC3D BTBD7P1 ST8SIA1 RHOXF2B MAST4 CCDC170 GTF2IP13 VLDLR NTNG1 RP11-38O23.4 AC000367.1 VRK3 YIPF4 NOG HSPA4 BROX SENP7 CRB1 FAM107A NABP1 HEPACAM HNF4A PAN3
PPM1N CSTF1 BTN3A2 RP3-499B10.3 LRRC4C TTPAL HTATSF1P1 B3GNT7 CTD-2290C23.1 RP3-497J21.1 GMFB SCIN SLITRK2 OR7M1P LEKR1 SPINK2 NR6A1 SCYL3 AMFR ENPP1 LRRC69 RP11-217O12.1 ZNG1C CEP43 RP11-1109M24.13
BCDIN3D TBR1 RP3-522P13.1 SRGAP3 ARIH1 ELAPOR1 MTCYBP3 RPL7AP60 RAB11FIP1 CARMIL1 TTLL10 GPM6A RPL23AP46 B3GAT2 SMAP1 DLX6 RPS3AP46 XCL2 ZNF121 RP11-556O9.4 IL23R ARHGAP15 RASGEF1B MTND5P2 RP11-209A2.1
EEF1DP3 PLEKHN1 IPCEF1 TSPAN32 RP1-309K20.6 AC107982.4 CD200R1 TRGV9 RTKN2 IFITM2 RPL5P13 LST1 PRH1 MTMR8 CALHM2 TIMM50 RPL17P49 SLC61A1 TNFSF11 UBTFL11 TTC17 RP11-15B24.5 IL4I1 RPL7P49 ZBTB8OSP2
AC107983.4 TUBGCP4 BCAS1 LIF AXL XCL1 CEP83 ZBTB8OSP1 TRDC RARG RP11-624D20.1 RP3-323K23.3 TRGC1 LMOD3 EMP3 TSPYL4 FAM120B TIAM1 IFITM1 PIGY CATSPER1 AC104978.1 CATSPER2P1 PTGDR RP11-2H8.4
PPIAP7 STAC RAB12 ZFP36L1 MTND2P8 CYP24A1 RP11-266L9.4 SMPD4P1 TRBVB GNGT1 RP11-167N4.4 RP11-396M11.1 S100Z RPL37AP1 EMBP1 CFL1P4 RNF168 SF3A3P2 CD300LF MTHFD2P1 EEF1A1P3 IL1R1 RP5-1009N12.1 COMMD4 SLC5A2
TMEM106B ATP5F1EP2 RAPGEF6 IFNL1 AHI1 RPL31P33 RP1-228H13.1 AC006033.22 GPR85 AC002310.13 AL513412.1 WBP1LP1 SLC3A1 CNOT9 PDE6G RD3 GALC SNAP29 RP11-290L7.5 GIT2 POMC BCAS2P2 RP11-538P18.1 TADA1 TBC1D31
L34079.2 KRT86 FXYD5 KLRF2 RP13-228J13.5 RP11-420H19.3 ZC2HC1C PIGM TMEM229B RP11-2J18.1 C16orf54 EFHC2 RBFOX3 AC005336.5 ZNF81 HSP90AB4P TNFRSF4 SNRPGP2 USP41P RP11-627K11.1 GAPDHP28 RP1-209B5.2 ZBTB16 CTC-273B12.7 RP5-1163L11.2
RP11-40H20.5 TOX4 SLC24A2 FLT3LG TNFSF14 SPN SDR42E2 RP11-350G24.2 IL27RA MTND6P18 CTD-3074O7.11 SCML4 CARD9 AC073610.5 EFCAB8 PPP1R9A AC010412.1 AC022405.1 RPL21P10 PLD6 VWA5A FARS2 KIT RPS23P8 GALNTL5
AL358852.1 TXK IL17RE TTC28 ATAD2B RPL3P8 ACTG1P23 STK26 ADARB2 TEC LRRFIP1 LDHAL6CP TLDC2 SLC25A40 RPS27P14 ACTG1P21 EXPH5 RP11-165H4.2 RP11-705C15.2 ANKDD1B NECAP1P2 CTD-2583A14.9 AC021016.7 AC010677.5 YWHAEP7
